# regulation of peroxisome size

Organism: Macaca mulatta
Source: Gene Ontology annotations
Aspect: biological process
Evidence codes: IEA electronic annotation

Any process that modulates the volume of a peroxisome, a small, membrane-bounded organelle that uses dioxygen (O2) to oxidize organic molecules.

Genes annotated directly (3):
- PEX11A (peroxisomal biogenesis factor 11 alpha): involved in, IEA
- PEX11B (peroxisomal biogenesis factor 11 beta): involved in, IEA
- PEX11G (peroxisomal biogenesis factor 11 gamma): involved in, IEA

Identifier: GO:0044375
Parent terms: is a regulation of cellular component size
